Set: multiple carboxylase deficiency
Species: Homo sapiens
Database: Harmonizome dataset DISEASES Text-mining Gene-Disease Association Evidence Scores
Description: An amino acid metabolic disorder that involves failures of carboxylation enzymes. (Human Disease Ontology, DOID_857)
Set type: disease
Association: gene-disease associations from automated text-mining of biomedical literature
Measurement: association by text-mining

Genes (28):
BTD, HLCS, PC, HMGCL, MMD, RPE, PTS, PCCB, IVD, ABHD14A, DCPS, CUTA, CEL, HADH, HGS, AGL, NDP, GAN, TCN2, LBR, OGDH, MMUT, TPH1, EMD, FABP3,
SCN1A, ATP7A, MTHFR
